Organism: Homo sapiens
Source: ChEA3 tissue library, cervix
Content: genes co-expressed with the factor in samples of this tissue

Co-expressed genes (300):
TFDP1, NMU, TGFBI, SOX17, TCF19, VAPB, HNRNPUL2, GPD2, UNC5D, CDCA4, DSG2, SMC2, SOX9, RAB14, KCTD12, SERPINB5, ACTB, HOOK1, YWHAB, ANXA10, NPBWR1, BTC, FAM111B, IGFBPL1, EFNB2,
PERP, LYPD1, BNIP3P11, ARPP19, ANXA2, AC005336.4, ALCAM, NDFIP2, UBE2K, UGT8, DCAF12, PCDHAC2, DOCK9, GSTP1, STK39, MYH16, FAM120A, FBXO45, ARHGAP11A, THAP10, SLITRK6, GPR39, AK4, SLBP, ITGA6,
PRKCQ, CKAP2, HNRNPD, FERMT1, MEST, LHX6, CDK6, LNX2, LHX1, TMEM74, CD2AP, ARHGEF33, SET, GJB3, OVOL2, CGB8, NAA50, YWHAZ, TPM3, RRM2, CDS1, MELK, RP11-2C24.9, CCNA2, GPR180,
MSN, PTBP3, MYO1B, PHYHIPL, KCNQ5, AC008522.1, PGAM1, BAIAP2L2, ANLN, NKX1-2, BEX2, F3, FKBP1A, NUDT16L2P, NHLRC1, ADAM9, HNRNPK, C18orf54, GALNT3, FLRT3, YWHAE, ARB2BP, VAV2, PLK4, RAB38,
DSTN, TNFRSF19, EPCAM, SLC9A2, BP-21201H5.1, ASIC2, COL17A1, GINS1, GSK3B, HNRNPA1P33, CDC50B, JPT2, TPX2, KRTAP4-16, ZNF732, DCBLD2, BNC1, LAMA3, TGFA, QRFPR, ADAMTS6, EMB, BICD2, SERPINB7, BIK,
RSPO4, CST6, ZBED2, UAP1, ARHGAP29, AC087762.1, PLS3, G3BP1, SOX15, CSE1L, LRRC8C, GID8, CDH3, MRGPRX3, METAP1, RIPPLY2, KDF1, AJAP1, MATN3, PDLIM1, CD109, RP11-111F5.2, HMGA2, MBOAT2, TSPAN1,
ESX1, GABRA5, RGS20, UBE2R2, CNTNAP3B, GPAT2, KRT17, RMI1, LAMC2, THOC3, STEAP1B, HMGA1P1, RHOD, KLRG2, C1orf116, VANGL1, WDHD1, STYK1, ADGRF4, SH2D5, CTSV, ITCH, TM9SF1, P2RY2, RPS26P4,
PAK2, ARHGEF35, B4GALT5, TUBAL3, CLDN7, ARSJ, NETO1, PPP4R1, DLGAP5, APCDD1L, STAC, HCG4, OCIAD2, PPP1R14C, KIF11, ANXA8, ZNF229, SORCS3, ZFP91, EIF4H, DEPDC1B, KRT19P1, GNPNAT1, ARF6, PMEPA1,
RP1-95L4.4, PLXNA2, PLEK2, LAMB3, CLDN1, GYG1P1, CH17-296N19.1, RNF145, NEFH, COL22A1, YWHAQ, PSMC1P9, ANXA3, NKX2-4, PROC, PRR11, TRNP1, INSYN2B, TMED7, INPP4B, RDX, MICAL2, RAD23B, BCRP4, S100A14,
FAM3C2P, CCNE2, STK24, OR2W3, EPHB2, CENPH, DNAJC5, AFAP1L2, ERO1A, TSLIG3B, TIGD4, FST, MAPKAP1, EXOC5, SLC2A9, WNT7A, C7orf57, SLC9A1, KPNA3, EVA1A, FRAS1, NHSL1, SNX12, BLCAP, BMAL2,
SUPT16H, PORCN, SLC10A2, RP11-402P6.12, POPDC3, NIPAL3, PRR9, CCDC9B, CAMSAP2, GOLT1A, ALOXE3, GALNT10, STEAP1, FGF5, CDHR1, DCK, PPP1CA, TTLL11, FGFBP1, ELFN2, CAPN2, CAV2, TMEM125, SKA2, CAST,
PAPOLA, BNIP3P17, LL0XNC01-221F2.2, CTD-2313D3.1, MRPL30P1, GYG1P3, CAV1, ANKRD20A10P, ALDH1A3, STK24P1, NRCAM, ACTR2, EZR, ELAVL2, PRR18, SNX7, THBS1, PPIAP9, ABCA11P, PLS1, TMEM121, ACTG1P11, ACTG1P2, ACTBL2, MAP3K9

Transcription factor: E2F7 (E2F transcription factor 7)
